Organism: Homo sapiens
Source: Gene Ontology annotations
Aspect: biological process
Evidence codes: IBA biological aspect of ancestor; IEA electronic annotation; IMP mutant phenotype; ISS sequence or structural similarity

Genes annotated directly (2):
- ZNF445 (zinc finger protein 445): involved in, IMP PMID:30602440; IBA; IEA
- DPPA3 (developmental pluripotency associated 3): involved in, ISS; IBA

GO term: epigenetic programing of female pronucleus
The global programming of epigenetic modifications in the female pronucleus of the newly fertilized zygote. The maternal genome is protected from global DNA demethylation before the first division of the zygote, and instead undergoes passive, replication-dependent demethylation during early embryogenesis, arising from inhibition of the DNA maintenance methyltransferase Dnmt1.
Identifier: GO:0044726
Parent terms: is a epigenetic programming in the zygotic pronuclei
